Transcription factor: CTCF (CCCTC-binding factor)
Species: Homo sapiens
Database: ChEA3 tissue library, circulatory
Content: genes co-expressed with the factor in samples of this tissue

Co-expressed genes (300):
ILF3, IPO9, RBMX, PARP1, HNRNPK, HNRNPA1, ERG, HOXA9, KHDRBS1, NONO, STMN1, ANP32A, FGD5, PRXL2A, ALDH1A2, NSD2, HSP90AB1, XRCC5, FAM78A, CCDC121, HHEX, SMARCC1, ZCCHC3, PHF19, HNRNPUL1,
SHE, EXOC6, LBR, NSMCE4A, CCNJ, GIMAP8, JADE3, HNRNPC, ZNF664, ARHGAP19, SMARCD1, NUP62, MTUS1, CAVIN2, PRICKLE1, USP48, BLMH, CLEC14A, SNCA, CASC3, ST6GAL1, BMX, HOXA2, ELK3, SUPT16H,
MANSC1, TAL1, RALB, PPP1CC, HOXA7, TMEM109, HOXA10, CS, E2F8, C1orf115, BAZ1B, GIMAP4, DACH1, TPD52, CBX1, HMGB1, DCLRE1A, SMARCC2, CYRIA, DAPK1, ISL1, TPM3, CCDC88C, DHX9, SEPHS1,
TMEM88, TGM2, ILF2, RP11-506K19.1, FRMD4B, GIMAP2, FOXM1, LMNB1, ZSCAN16, WASF2, SMARCE1, TYMS, CHD4, EIF4G2, RPL5, FAM124B, ST13, CCT6A, CTBP2, GIMAP1, CKAP2, CSNK2A2, SMAD1, UNG, IGF2BP1,
GIMAP6, PCDHAC2, NHSL2, CYB5B, SWAP70, L3MBTL3, TM4SF1, MARCKSL1, RAB15, MAML3, IPO11, NXN, MYRIP, ZNF711, CDCA7, KIF20A, HAUS4, THRAP3, MMRN1, FLI1, MSH2, HMMR, DCAF7, YTHDF2, TIE1,
TUBGCP3, DDX5, STX3, TGFBRAP1, RPL14, ASH2L, LSG1, CAV1, ZNF521, EZH2, SPNS2, TMCC3, BEND7, AP2B1, MFNG, PALMD, MCM4, GATA2, PRC1, SOX18, SKAP2, PRCP, BTF3, NCAPD3, NAP1L4,
GTF3C2, YWHAE, CTNND1, BUB1B, MGME1, FAM107B, PPIA, SMC1A, CEP55, DNMT1, MKI67, PRPSAP1, PECAM1, SKA3, ZNF618, GMPR, ARHGAP17, UBR7, FRAT2, HMGB3, SOX7, EFEMP1, TMPO, MTMR12, SF3A1,
SIRAL1, NCAPD2, NOS3, RHNO1, MEX3A, HOXD4, ECSCR, HIP1, PTMA, LDLRAD3, TSHZ1, BUB1, TIPE1, TRAF7, STAU1, MED1, CCDC178, RRM2, JOSD1, GTF2I, KHSRP, FANCI, ESAM, CYYR1, PHACTR4,
ASRGL1, SPTLC2, RBBP4, KIF11, TSPAN18, F11R, SHROOM2, TCN2, SERBP1, KHK, LRIG3, DHFR, MAPRE2, F2R, RHOJ, ZNF608, NCAPG, DMTN, DEPDC1B, TOP2A, ZC4H2, HTR1B, PPP2R2A, TMEM39B, ALDH1A1,
DTL, WDR82, KPNA2, RP11-386I14.2, SLC35F2, RPL6, CCNJL, WWTR1, VANGL1, MAP3K11, LIN9, PSMC1P1, MYO6, USP51, CNRIP1, GLYR1, CCAR1, TMEM123, PLK4, HDAC2, TOPBP1, CTTNBP2NL, KIAA1671, KIF15, DLGAP5,
HMGN2, MAP4K2, GPR143, RPIA, TIMELESS, REPIN1, NUDT21, TACC3, PIK3C2B, UBE2R2, TDRKH, WSCD1, BEX4, GNG11, STIL, GTSE1, HOXD8, PIR, MAT2B, APH1A, MCM6, PKN3, NRROS, SH2B3, CLEC12B,
CALCRL, CD93, SACK1D, TRIM24, CYP26A1, HNRNPM, RFX5, PRR11, EWSR1, AL365181.1, CPT1A, SMC4, LRRC70, SAPCD2, CRYBG1, IPO8, RGS7BP, LMNB2, BRD2, MAP3K3, ZMYND8, CD109, AGPAT5, PPM1G, PROCR
